Organism: Mus musculus
Source: Gene Ontology annotations
Aspect: molecular function
Evidence codes: IBA biological aspect of ancestor; IDA direct assay; IEA electronic annotation

Genes annotated directly (3):
- Guca1b: enables, IDA PMID:11493703; IBA; IEA
- Guca1a: enables, IDA PMID:11493703; IBA; IEA
- Ncs1 (neuronal calcium sensor 1): enables, IBA

GO term: calcium sensitive guanylate cyclase activator activity
Binds to and increases the activity of guanylate cyclase in response to a change in calcium ion concentration.
Identifier: GO:0008048
Parent terms: is a guanylate cyclase activator activity
